Organism: Rattus norvegicus
Source: Reactome, Enrichment Map gene sets
Note: members projected from human orthologs

Genes (4):
Atm, Bnip3l, LOC134478826, Steap3

Pathway: TP53 Regulates Transcription of Genes Involved in Cytochrome C Release
Identifier: R-RNO-6803204.1
